Relations of Homo sapiens ARPC5 in MSigDB transcription factor motif sets, through Pathway Commons

ARPC5 has its expression controlled by ARNT; EGR1; EGR2; EGR3; FOXN1; GABPB1; HOXA9; MAX; MAZ; MEF2A; MEIS1; MYC; NRF1; POU2F1; RFX1; SP1; SREBF1.